ADAR human tf ARCHS4 coexpression
Homo sapiens, Enrichr library ARCHS4 TFs Coexp

Set type: genes whose expression correlates most with the named gene across public RNA-seq samples
Resource: http://amp.pharm.mssm.edu/archs4

Genes (299):
MYH9, MAP3K3, OAS2, FBRS, ATP11B, KMT2B, ARHGEF18, SIPA1, CMTR1, GAK, CCAR2, APH1A, SRCAP, RIPOR2, SETD1B, ATXN1L, ZDHHC5, TLR8, CSF2RB, PTK2B, ANAPC2, HELZ2, CHST15, SMCR8, F8A3,
LITAF, DOCK8, RASSF3, ARHGEF11, IL6R, LPCAT1, SEC24C, JADE2, SNRNP200, DDX17, HUWE1, ARHGEF1, LILRB3, LDB1, APBB1IP, PARP12, ABCA7, DHX34, RASSF2, KDM5C, MNDA, CYTH1, LRP10, P2RY13, TRRAP,
AL049758.2, LRCH4, PCNX3, CTDSP1, KMT2D, NUFIP2, LCP1, DNM2, NOD2, IL17RA, SUN2, NUP210, STAT1, THEMIS2, DTX3L, SMARCD2, REXO1, FPR2, ERGIC1, PPP1R18, FCGR3B, TAP2, NLRC5, TBC1D2B, ADAM8,
ZNF592, TRIM25, DIAPH1, TLR1, HNRNPUL1, LENG8, HLA-E, NACC1, TRIP12, APOBEC3A, MOB3A, DHX38, PPP6R1, FAM53B, GLYR1, ADGRG3, MYO1F, GNAI2, RNF213, CSNK1G2, ARHGEF2, GRK2, ADA2, SAMD9L, GIMAP8,
PACS1, IRF7, AKNA, SMAP2, KDM2A, KLF13, GNB2, BAZ2A, EFHD2, PRKCD, DENND4B, ABTB1, TAOK2, IGF2R, STAT5B, TLN1, VASP, PBX2, FMNL1, TEP1, BTN3A1, CCDC88B, NCF1, OGFR, MED12,
PREX1, SSH2, NOP9, CSK, NCF1B, HRH2, VNN2, SF1, SLAMF6, PTPRJ, RAB43, SORL1, HTT, MX1, MX2, ADCY7, RAPGEF1, RARA, CPSF7, HNRNPUL2-BSCL2, STAT6, SUPT6H, GTPBP1, HCK, DOK3,
FPR1, GATAD2A, CTDSP2, PPP1R9B, ARHGAP45, PRKD2, DOCK2, XPO6, FNBP1, TRAPPC14, SEPTIN9, HLA-B, ATP2A3, SP1, MCL1, LMNB1, ZC3H7A, BLTP2, UBTF, RASSF5, CABIN1, SH3BP1, SEC16A, ADGRE3, ARHGAP30,
KHNYN, TCF20, PRPF8, MARK2, DDX60L, LASP1, MYO1G, ADGRE5, SBF1, GLT1D1, MSN, IFIT3, PSD4, POM121, HIRA, TAP1, RASAL3, ZBTB7B, NUP153, GCN1, DDX60, SEMA4D, IFI16, VSIR, DCAF15,
USP19, PXN, IFIH1, OTULIN, ZDHHC18, EIF4G1, TATDN2, ANKHD1-EIF4EBP3, CNOT1, MAML1, MCM3AP, ARHGAP25, AQP9, NADK, MYO9B, GANAB, CXCR2, MMP25, HLA-A, LARP1, KIAA0040, PIK3CD, GRK6, CXCR1, SAMD9,
GMIP, ALOX5, ZZEF1, HCLS1, GBP2, ARRB2, PACSIN2, NCF1C, CHD8, SECTM1, SBNO2, SIGLEC5, PRRC2A, NCF2, GPSM3, SMG5, TRAPPC10, ARHGAP27, WAS, CDC42SE1, SF3A1, ISY1-RAB43, TRANK1, HNRNPL, TYK2,
CORO1A, AP5B1, UPF1, R3HDM4, ETS1, PARP14, MAPKAPK2, LIMK2, UHMK1, MLLT6, WIPF1, MTA2, HLA-C, OAS1, UBR4, MINK1, NFKB2, CEACAM3, ATXN7L3, AKT1, SLC6A6, FRAT2, N4BP1, WDTC1, LYN,
PRMT2IP, ARAP1, PARP10, RPS6KA1, TGOLN2, PARP9, EIF2AK2, FGD3, NBEAL2, IQGAP1, SRRM2, EVI2B, ACIN1, ATXN2L, BTN3A3, NFAM1, MYD88, RAB35, CYBC1, SH3BP5L, U2AF2, RP11-114F3.5, TNFRSF10C, CHD3
